Kinase: TTBK1 (tau tubulin kinase 1)
Species: Homo sapiens
Database: KEA3, BioGRID 2021 library
Content: binding partners from BioGRID

Interacting proteins (13):
ACSL3, CUL4B, DLST, FBXW8, GABARAPL2, HEATR1, HNRNPC, MAGI2, MAPT, NUP205, TTBK1, TTBK2, YWHAG
